# response to lipid hydroperoxide

Organism: Rattus norvegicus
Source: Gene Ontology annotations
Aspect: biological process
Evidence codes: IEA electronic annotation; ISO sequence orthology

Any process that results in a change in state or activity of a cell or an organism (in terms of movement, secretion, enzyme production, gene expression, etc.) as a result of a lipid hydroperoxide stimulus. Lipid hydroperoxide is the highly reactive primary oxygenated products of polyunsaturated fatty acids.

Genes annotated directly (1):
- Apoa4 (apolipoprotein A4): involved in, IEA; ISO

Further genes annotated to more specific terms (1):
Mgst1

Identifier: GO:0006982
Synonyms: response to LHPO
Parent terms: is a response to hydroperoxide; is a response to lipid
Child terms with annotated genes: cellular response to lipid hydroperoxide (1)
